Organism: Homo sapiens
Source: Harmonizome dataset DisGeNET Gene-Disease Associations
Set type: disease
Association: gene-disease associations curated from genetic association studies
Measurement: genetic association by data aggregation from genome-wide association and other genetic association studies

Genes (17):
LOC102723407 IGH CHIT1 ZAP70 BCL6 BRAF DDX6 MYD88 TNFRSF13B MALT1 BCL2 IGK PIM2 LOC102724971 MNDA PTPRD CYP4V2

Set: Monocytoid B-Cell Lymphoma
Link: https://www.disgenet.org/browser/0/1/0/C0855139
